# Ataxia_Superpanel (part 1 of 2)

Organism: Homo sapiens
Source: PanelApp Australia gene panels (green: diagnostic grade; amber: borderline; red: low evidence)

Genes on the panel (310):
- AAAS: green, (biallelic; Achalasia-addisonianism-alacrimia syndrome MIM#231550); (biallelic; Triple A syndrome, 231550; Achalasia-addisonianism-alacrimia syndrome, 231550)
- ABCB7: green, (x-linked; Anemia, sideroblastic, with ataxia; Sideroblastic Anemia and Ataxia)
- ABCD1: green, (x-linked; Adrenoleukodystrophy)
- ABHD12: green, (biallelic; Polyneuropathy, hearing loss, ataxia, retinitis pigmentosa, and cataract MIM#612674); (biallelic; Polyneuropathy, Hearing Loss, Ataxia, Retinitis Pigmentosa and Cataract (PHARC); Polyneuropathy, hearing loss, ataxia, retinitis pigmentosa and cataract, 612674)
- ACBD5: amber, (biallelic; Leukodystrophy; syndromic cleft palate) PMID:27799409 PMID:23105016
- ACBD6: green, (biallelic; Neurodevelopmental disorder with progressive movement abnormalities, MIM# 620785) PMID:37951597
- ACO2: green, (biallelic; Infantile cerebellar-retinal degeneration, MIM#614559)
- ADGRG1: green, (biallelic; Polymicrogyria, Frontoparietal, 606854; Polymicrogyria, perisylvian type, 615752)
- ADPRS: green, (biallelic; Neurodegeneration, childhood-onset, stress-induced with variable ataxia and seizures, 618170) PMID:30100084 PMID:30401461
- AFG3L2: green, (both monoallelic and biallelic; Spastic ataxia 5, autosomal recessive MIM#614487; Spinocerebellar ataxia 28 MIM#610246) PMID:20725928; (both monoallelic and biallelic; Ataxia, spastic, 5, autosomal recessive; spastic ataxia 5, 614487)
- AGTPBP1: green, (biallelic; Neurodegeneration, childhood-onset, with cerebellar atrophy, MONDO:0032650)
- AHI1: green, (biallelic; Joubert syndrome 3) PMID:25616960
- ALDH5A1: green, (biallelic; Succinic semialdehyde dehydrogenase deficiency, MIM# 271980) PMID:14635103
- AMPD2: red, (biallelic; Pontocerebellar hypoplasia, type 9, 615809)
- ANO10: green, (biallelic; Spinocerebellar ataxia autosomal recessive type 10, 613728; Spinocerebellar ataxia, autosomal recessive 10); (biallelic; Spinocerebellar ataxia, autosomal recessive 10 MIM#613728)
- AP1S2: green, (x-linked; Pettigrew syndrome, MIM# 304340)
- APTX: green, (biallelic; Ataxia, early-onset, with oculomotor apraxia and hypoalbuminaemia MIM#208920) PMID:30986824 PMID:26256098
- ARL13B: green, (biallelic; Joubert syndrome 8, MIM#	612291)
- ARL6: red, (biallelic; Bardet-Biedl syndrome 3, 600151)
- ARMC9: red, (biallelic; Joubert syndrome 30, MIM#617622)
- ARSA: green, (biallelic; Metachromatic Leukodystrophy, 250100; Metachromatic leukodystrophy (#250100))
- ATCAY: green, (biallelic; Ataxia, cerebellar, Cayman type, MIM# 601238; MONDO:0011025) PMID:14556008 PMID:29449188
- ATG5: amber, (biallelic; ?Spinocerebellar ataxia, autosomal recessive 25) PMID:16625204 PMID:26812546
- ATG7: green, (biallelic; Spinocerebellar ataxia, SCAR31, MIM#619422) PMID:34161705
- ATM: green, (biallelic; Ataxia-telangiectasia MIM#208900); (biallelic; Ataxia-telangiectasia, 607585; Ataxia-Telangiectasia)
- ATP13A2: green, (biallelic; Kufor-Rakeb syndrome MIM#606693) PMID:21362476 PMID:21696388
- ATP1A2: red, (monoallelic; Alternating hemiplegia of childhood 1, 104290; Familial hemiplegic migraine 2, 602481)
- ATP1A3: green, (monoallelic; ATP1A3-associated neurological disorder, MONDO:0700002)
- ATP2B2: green, (monoallelic; Neurodevelopmental Disorder, MONDO:0700092, ATP2B2-related)
- ATP2B3: amber, (x-linked; Spinocerebellar ataxia, X-linked 1)
- ATP6V0A1: green, (both monoallelic and biallelic; Developmental and epileptic encephalopathy 104 MIM#619970; Neurodevelopmental disorder with epilepsy and brain atrophy MIM#619971)
- ATP7B: red, (biallelic; Wilson disease 277900; Wilson disease, 277900)
- ATP8A2 (ATPase phospholipid transporting 8A2): green, (biallelic; Cerebellar ataxia, mental retardation, and dysequilibrium syndrome 4, MIM#615268) PMID:22892528 PMID:31612321
- BBS1: green, (biallelic; Bardet-Biedl syndrome 1, 209900) PMID:15637713
- BBS10: red, (biallelic; Bardet-Biedl syndrome 10, 615987)
- BBS12: red, (biallelic; Bardet-Biedl syndrome 12, 615989)
- BBS2: red, (biallelic; Bardet-Biedl syndrome 2, 615981) PMID:15637713
- BBS4: red, (biallelic; Bardet-Biedl syndrome 4, 615982)
- BBS5: red, (biallelic; Bardet-Biedl syndrome 5, 615983) PMID:15637713
- BBS7: red, (biallelic; Bardet-Biedl syndrome 7, 615984)
- BBS9: red, (biallelic; Bardet-Biedl syndrome 9, 615986)
- BCKDHB: green, (biallelic; Episodic ataxia during metabolic crises; paroxysmal nonkinesigenic dyskinesia)
- BRAT1: green, (biallelic; Neurodevelopmental disorder with cerebellar atrophy and with or without seizures, MIM#618056) PMID:26483087 PMID:26494257
- CA8: green, (biallelic; Cerebellar ataxia and mental retardation with or without quadrupedal locomotion 3; Cerebellar ataxia and mental retardation with or without quadrupedal locomoti) PMID:21937992 PMID:19461874
- CACNA1A: green, (monoallelic; Episodic ataxia, type 2 MIM#108500); (monoallelic; Spinocerebellar ataxia 6; familial hemiplegic migraine type 1, 141500)
- CACNA1G: green, (monoallelic; early-onset SCA42 with neurodevelopmental deficits, 618087; Spinocerebellar ataxia 42, 616795); (monoallelic; Spinocerebellar ataxia 42, early-onset, severe, with neurodevelopmental deficits MIM#618087)
- CACNA2D2: green, (biallelic; Cerebellar atrophy with seizures and variable developmental delay MIM#618501) PMID:23339110 PMID:24358150
- CACNB4: red, (monoallelic; Episodic ataxia, type 5 MIM#613855) PMID:10762541 PMID:9039265; (monoallelic; Episodic ataxia type 5, 613855) PMID:10762541 PMID:27003325
- CAD: green, (biallelic; Epileptic encephalopathy, early infantile, 50; OMIM # 616457)
- CAMTA1: green, (monoallelic; Cerebellarataxia, nonprogressive, with mental retardation, 614756; Cerebellar ataxia with mental retardation, 614756) PMID:32157189 PMID:22693284
- CAPN1: green, (biallelic; Spastic paraplegia 76, autosomal recessive, 616907; MONDO:0014827) PMID:27320912 PMID:29678961
- CAPRIN1: green, (monoallelic; Childhood Dementia; Myoclonus-Ataxia) PMID:39878554
- CASK: green, (x-linked; FG syndrome 4, 300422; Mental retardation and microcephaly with pontine and cerebellar hypoplasia, 300749)
- CBY1: green, (biallelic; intellectual disability; cerebellar ataxia) PMID:33131181 PMID:25103236
- CC2D2A: green, (biallelic; Joubert syndrome 9)
- CCDC28B: red, (other; {Bardet-Biedl syndrome 1, modifier of}, 209900)
- CCDC88C: amber, (monoallelic; autosomal dominant spinocerebellar ataxia; ?Spinocerebellar ataxia 40, 616053) PMID:25062847 PMID:30398676
- CEP290 (centrosomal protein 290): green, (biallelic; Joubert syndrome 5)
- CEP41: green, (biallelic; Joubert syndrome 15)
- CHCHD10: red, (monoallelic; autosomal dominant mitochondrial myopathy with exercise intolerance MONDO:0014532) PMID:24934289
- CHMP1A: red, (biallelic; Pontocerebellar hypoplasia, type 8, 614961)
- CHP1: amber, (biallelic; Spastic ataxia 9, autosomal recessive, OMIM #618438) PMID:29379881 PMID:32787936
- CLCN2: green, (both monoallelic and biallelic; {Epilepsy, juvenile absence, susceptibility to, 2}, 607628; Leukoencephalopathy with ataxia, 615651)
- CLN5: green, (biallelic; Ceroid lipofuscinosis neuronal 5, MIM# 256731)
- CLN6: green, (biallelic; Ceroid neuronal lipofuscinosis 6, 601780; Ceroid lipofuscinosis, neuronal, Kufs type, adult onset, 204300)
- CLPP: green, (biallelic; Perrault syndrome 3, MIM# 614129) PMID:25254289
- COA7: green, (biallelic; Spinocerebellar ataxia, autosomal recessive, with axonal neuropathy 3 MIM#618387); (biallelic; Spinocerebellar ataxia with axonal neuropathy)
- COQ4: green, (biallelic; Spastic ataxia 10, autosomal recessive, MIM# 620666) PMID:36047608 PMID:38014483; (biallelic; Coenzyme Q10 deficiency, primary, 7, MIM# 616276; Childhood-onset ataxia) PMID:30225196 PMID:33704555
- COQ5: red, (biallelic; Coenzyme Q10 deficiency, primary 9, MIM#619028; Cerebellar ataxia) PMID:29044765
- COQ8A (coenzyme Q8A): green, (biallelic; Primary coenzyme Q10 deficiency 4, 612016; Spinocerebellar Ataxia Type)
- COX20: green, (biallelic; Mitochondrial complex IV deficiency, 220110; Mitochondrial complex IV deficiency)
- CP: green, (biallelic; Aceruloplasminemia, 604290; Cerebellar ataxia, 604290)
- CPLANE1: green, (biallelic; Joubert syndrome 17, MIM#	614615)
- CSF1R: green, (monoallelic; Leukoencephalopathy, diffuse hereditary, with spheroids MIM#221820; ataxia) PMID:24198292 PMID:25563800
- CSNK2B: green, (monoallelic; Poirier-Bienvenu neurodevelopmental syndrome , MIM#618732)
- CSTB: green, (biallelic; Epilepsy, progressive myoclonic 1A (Unverricht and Lundborg), MIM#254800) PMID:9012407 PMID:9054946
- CTBP1: green, (monoallelic; Hypotonia, ataxia, developmental delay, and tooth enamel defect syndrome, MIM#617915) PMID:27094857 PMID:28955726
- CWF19L1: green, (biallelic; Spinocerebellar ataxia, autosomal recessive 17, 616127; Autosomal recessive spinocerebellar ataxia type 17, 616127)
- CYP27A1: green, (biallelic; Cerebrotendinous xanthomatosis, 213700)
- CYP2U1: red, (biallelic; Spastic paraplegia 56, autosomal recessive, 615030)
- DAB1: red, (biallelic; Neurodevelopmental disorder, MONDO:0700092, DAB1-related)
- DAGLA (diacylglycerol lipase alpha): green, (monoallelic; Neuroocular syndrome 2, paroxysmal type, MIM# 168885) PMID:35737950
- DARS2: green, (biallelic; Leukoencephalopathy with brain stem and spinal cord involvement and lactate elevation; Leukoencephalopathy with brain stem and spinal cord involvement and lacta)
- DDHD2: green, (biallelic; Autosomal recessive paraplegia 54 (#615033). Complex form of disease ataxia reported amongst the phenotypic features in Citterio et al. (2014), Journal of Neuro)
- DHDDS: green, (monoallelic; Developmental delay and seizures with or without movement abnormalities, OMIM:617836) PMID:29100083 PMID:33798445
- DNAJC19 (DnaJ heat shock protein family (Hsp40) member C19): green, (biallelic; 3-methylglutaconic aciduria, type V 610198; dilated cardiomyopathy with ataxia (DCMA) syndrome)
- DNAJC5: green, (monoallelic; Ceroid lipofuscinosis, neuronal, 4 (Kufs type), MONDO:0008083)
- DNMT1: green, (monoallelic; Hereditary sensory neuropathy-deafness-dementia syndrome, MONDO:0013584)
- DOCK3: green, (biallelic; Neurodevelopmental disorder with impaired intellectual development, hypotonia, and ataxia, MIM#618292)
- EBF3: green, (monoallelic; Hypotonia, ataxia and delayed development syndrome, 617330)
- EEF2: red, (monoallelic; ?Spinocerebellar ataxia 26) PMID:15732118 PMID:23001565
- EEFSEC (eukaryotic elongation factor, selenocysteine-tRNA specific): green, (biallelic; Neurodevelopmental disorder with progressive spasticity and brain abnormalities, MIM#621102) PMID:39753114
- EIF2B1: green, (biallelic; Leukoencephalopathy with vanishing white matter MIM#603896); (biallelic; Leukoencephalopathy with vanishing white matter, 603896; Childhood ataxia with central nervous system hypomyelination/vanishing white matter disease) PMID:31438897
- EIF2B2: green, (biallelic; Leukoencephalopathy with vanishing white matter MIM#603896); (biallelic; Leukoencephalopathy with vanishing white matter, 603896; Childhood ataxia with central nervous system hypomyelination/vanishing white matter disease) PMID:31438897
- EIF2B3: green, (biallelic; Leukoencephalopathy with vanishing white matter, 603896; Childhood ataxia with central nervous system hypomyelination/vanishing white matter disease) PMID:31438897; (biallelic; Leukoencephalopathy with vanishing white matter MIM#603896)
- EIF2B4: green, (biallelic; Leukoencephalopathy with vanishing white matter MIM#603896); (biallelic; Leukoencephalopathy with vanishing white matter, 603896; Childhood ataxia with central nervous system hypomyelination/vanishing white matter disease) PMID:31438897
- EIF2B5: green, (biallelic; Leukoencephalopathy with vanishing white matter, 603896; Childhood ataxia with central nervous system hypomyelination/vanishing white matter disease) PMID:31438897; (biallelic; Leukoencephalopathy with vanishing white matter MIM#603896)
- ELFN1: green, (biallelic; Dursun-Ozgul neurodevelopmental syndrome, MIM# 621344)
- ELOVL1: red, (monoallelic; Ichthyotic keratoderma, spasticity, hypomyelination, and dysmorphic facies, 618527)
- ELOVL4 (ELOVL fatty acid elongase 4): green, (monoallelic; Spinocerebellar ataxia 34 133190; Spinocerebellar ataxia 34, 133190)
- ELOVL5 (ELOVL fatty acid elongase 5): green, (monoallelic; Spinocerebellar ataxia 38, MIM#615957) PMID:25065913
- EPM2A: green, (biallelic; Progressive myoclonic epilepsy 2A, Lafora, 254780; Epilepsy, progressive myoclonic 2A (Lafora) 254780)
- ERCC4: green, (biallelic; Cerebellar ataxia; Xeroderma pigmentosum, group F, MIM#	278760) PMID:29403087 PMID:28431612
- EXOSC3 (exosome component 3): red, (biallelic; Pontocerebellar hypoplasia, type 1B, 614678)
- EXOSC5: green, (biallelic; Cerebellar ataxia, brain abnormalities, and cardiac conduction defects, MIM# 619576; Short stature) PMID:32504085 PMID:29302074
- FA2H: green, (biallelic; Spastic paraplegia 35, autosomal recessive	MIM#612319) PMID:31135052
- FAT2: green, (monoallelic; Spinocerebellar ataxia 45, MIM#617769) PMID:29053796 PMID:33884300
- FBXL4: green, (biallelic; Mitochondrial DNA depletion syndrome 13 (encephalomyopathic type), MIM# 615471) PMID:28383868
- FDXR: green, (biallelic; Neurodevelopmental disorder with mitochondrial abnormalities, optic atrophy, and developmental regression, MIM# 620887) PMID:30250212 PMID:28965846 | amber, (biallelic; Auditory neuropathy and optic atrophy, 617717; Neurodevelopmental disorder with mitochondrial abnormalities, optic atrophy, and developmental regression, MIM# 6) PMID:30250212 PMID:28965846
- FGF14: green, (monoallelic; Episodic Ataxia type 9) PMID:32162847; (monoallelic; Spinocerebellar ataxia type 27, 609307; Spinocerebellar ataxia 27); (monoallelic; Spinocerebellar ataxia 27 MIM#609307)
- FLVCR1: green, (biallelic; Posterior column ataxia with retinitis pigmentosa, 609033; Ataxia, posterior column, with retinitis pigmentosa,); (biallelic; Ataxia, posterior column, with retinitis pigmentosa MIM#609033)
- FOLR1 (folate receptor alpha): green, (biallelic; Neurodegeneration due to cerebral folate transport deficiency, 613068; Neurodegeneration due to cerebral folate transport deficiency)
- FRMD5: green, (monoallelic; Neurodevelopmental disorder with eye movement abnormalities and ataxia, MIM# 620094) PMID:36206744
- FXN: green, (biallelic; Friedreich ataxia MIM#229300); (biallelic; Friedreich ataxia with retained reflexes,229300; Friedreich ataxia, 229300)
- GBA2: green, (biallelic; Spastic paraplegia 46, autosomal recessive, MIM# 614409; MONDO:0013737) PMID:23332916 PMID:23332917
- GDAP2: green, (biallelic; Autosomal recessive spinocerebellar ataxia)
- GEMIN5: green, (biallelic; Neurodevelopmental disorder with cerebellar atrophy and motor dysfunction, OMIM # 619333) PMID:34569062 PMID:33963192
- GFAP: green, (monoallelic; Alexander disease, 203450; Autosomal Dominant Ataxia)
- GJC2 (gap junction protein gamma 2): green, (biallelic; Hypomyelinating leukodystrophy 2, 608804; Leukodystrophy, hypomyelinating, 2)
- GOSR2: green, (biallelic; Epilepsy, progressive myoclonic 6, 614018; Progressive myoclonic epilepsy 6, 614018)
- GPAA1: green, (biallelic; Glycosylphosphatidylinositol biosynthesis defect 15, 617810)
- GRID2: green, (biallelic; Spinocerebellar ataxia, autosomal recessive 18, 616204)
- GRM1: green, (biallelic; Spinocerebellar ataxia, autosomal recessive 13; Spinocerebellar ataxia 44, 617691, autosomal recessive spinocerebellar ataxia type 13, 614831)
- GSS: green, (biallelic; Gluthathione synthetase deficiency, MIM# 266130) PMID:15717202
- HARS1: amber, (biallelic; multisystem ataxic syndrome) PMID:32333447
- HARS2: red, (biallelic; Perrault syndrome 2, MIM#	614926) PMID:31827252
- HEXA: green, (biallelic; GM2-gangliosidosis, several forms, 272800; Tay-Sachs disease, 272800)
- HEXB: green, (biallelic; Sandhoff disease, infantile, juvenile, and adult forms, 268800; Sandhoff disease, 268800)
- IFRD1: red, (monoallelic; Spinocerebellar ataxia 18 MIM#607458) PMID:29362493 PMID:28601596
- INPP5E: green, (biallelic; Joubert syndrome 1)
- IRF2BPL: green, (monoallelic; Neurodevelopmental disorder with regression, abnormal movement, loss of speech and seizures, 618088) PMID:30057031
- ITM2B: green, (monoallelic; Cerebellar ataxia, cataract, deafness, and dementia or psychosis; Danish familial dementia) PMID:10391242 PMID:10781099
- ITPR1: green, (monoallelic; Gillespie syndrome, 206700; Spinocerebellar ataxia 29); (monoallelic; Spinocerebellar ataxia 15 MIM#606658; Spinocerebellar ataxia 29, congenital nonprogressive MIM#117360)
- KCNA1: green, (monoallelic; Episodic ataxia/myokymia syndrome MIM#160120; EA1) PMID:11026449; (monoallelic; EPISODIC ATAXIA, TYPE 1; myokymia with periodic ataxia) PMID:11026449
- KCNA2: green, (monoallelic; Early infantile encephalopathy 32, 616366) PMID:29050392
- KCNC3: green, (monoallelic; Spinocerebellar ataxia 13; Spinocerebellar ataxia 13, 605259); (monoallelic; Spinocerebellar ataxia 13 MIM#605259)
- KCND3: green, (monoallelic; Spinocerebellar ataxia 19, MIM#	607346) PMID:32823520; (monoallelic; Spinocerebellar ataxia 19, MIM# 607346) PMID:23280837 PMID:23280838
- KCNJ10: green, (biallelic; Seizures, Sensorineural Deafness, Ataxia, Mental Retardation, and Electrolyte Imbalance Syndrome; SESAME syndrome, 612780)
- KCNN2: green, (monoallelic; Neurodevelopmental disorder with or without variable movement or behavioural abnormalities, MIM#619725) PMID:33242881
- KCNQ2: amber, (monoallelic; Early infantile encephalopathy 7, 613720; Myokymia, 121200) PMID:22169383 PMID:20962009
- KIF1C: green, (biallelic; Spastic ataxia 2, autosomal recessive MIM#611302) PMID:24482476 PMID:24319291; (biallelic; Spastic ataxia 2,autosomal recessive; Autosomal recessive spastic ataxia 2, 611302) PMID:24482476 PMID:24319291
- KIF7: green, (biallelic; Koubert syndrome 12; Acrocallosal syndrome, Schinzel type)
- LAMA1: green, (biallelic; Poretti-Boltshauser syndrome; Cerebellar ataxia, intellectual disability, oculomotor apraxia, cerebellar cysts syndrome) PMID:26932191 PMID:25105227
- LARS2: green, (biallelic; Perrault syndrome 4; Hydrops, lactic acidosis, and sideroblastic anemia, MIM# 617021) PMID:29205794 PMID:32423379
- LETM1: green, (biallelic; Childhood-onset neurodegeneration with multisystem involvement due to mitochondrial dysfunction (CONDMIM), MIM#620089) PMID:36055214
- LMNB1: green, (monoallelic; Leukodystrophy, adult-onset, autosomal dominant MIM#169500) PMID:31695592
- MAG: green, (biallelic; Spastic paraplegia 75, autosomal recessive, MIM#	616680; Cerebellar ataxia) PMID:32629324 PMID:32340215
- MAPK8IP3 (mitogen-activated protein kinase 8 interacting protein 3): amber, (monoallelic; Neurodevelopmental disorder with or without variable brain abnormalities OMIM# 605431) PMID:30612693 PMID:30945334
- MARS2: green, (biallelic; Spastic ataxia 3, autosomal recessive, 611390); (biallelic; Spastic ataxia 3, autosomal recessive MIM#611390)
- MKKS: amber, (biallelic; Bardet-Biedl syndrome 6, 605231) PMID:15637713
- MKS1: green, (biallelic; Joubert syndrome 28)
- MMACHC: green, (biallelic; Methylmalonic aciduria and homocystinuria cblC type, 277400; Methylmalonic aciduria and homocystinuria, cblC type, 277400)
- MME: red, (monoallelic; ?Spinocerebellar ataxia type 43, 617018) PMID:27583304
- MORC2: green, (monoallelic; Axonal type CMT disease type 2Z, 616688; Cerebellar ataxia) PMID:28402445
- MRE11: green, (biallelic; Ataxia-Telangiectasia-Like Disorder; Ataxia-telangiectasia-like disorder 1, 604391)
- MSTO1: green, (both monoallelic and biallelic; Myopathy, mitochondrial, and ataxia MIM#617675); (both monoallelic and biallelic; Mitochondrial myopathy and ataxia, 617675)
- MTCL1: green, (biallelic; slowly progressive cerebellar ataxia, mild intellectual disability, seizures in childhood and episodic pain in the lower limbs) PMID:30548255 PMID:28283581 | amber, (biallelic; spinocerebellar ataxia) PMID:30548255 PMID:28283581
- MTFMT: green, (biallelic; Combined oxidative phosphorylation deficiency 15 MIM#614947; Mitochondrial complex I deficiency, nuclear type 27 MIM#618248) PMID:26060307 PMID:24461907
- MTPAP: amber, (biallelic; ?Ataxia, spastic, 4,; Autosomal recessive spastic ataxia 4, 613672) PMID:20970105 PMID:26319014
- MTTP: green, (biallelic; Abetalipoproteinemia, 200100; Abetalipoproteinemia)

Parent terms: is a Neurology and neurodevelopmental disorders
